Murexia melanurus: curated Gene Ontology annotations
Source: UniProt-GOA
Evidence codes: ISS sequence or structural similarity

mitochondrial inner membrane (cellular component, GO:0005743)
- MT-CYB (Cytochrome b): located in, ISS
